Phenotype: Increased spinal bone density
Species: Homo sapiens
Database: Human Phenotype Ontology gene annotations
Description: Increased bone density affecting the bones of the spine (vertebral column).
Identifier: HP:0004563
Synonyms: Increased density of spinal bone; Ivory spinal bone
Parent terms: is a Increased skull ossification

Genes with this phenotype in their diseases (1):
- VCP (valosin containing protein): Spastic paraplegia-Paget disease of bone syndrome (ORPHA:329475, very frequent)
